Set: protein N-linked glycosylation via asparagine (GO:0018279)
Species: Caenorhabditis elegans
Database: WormEnrichr library Coexpression Predicted GO Biological Process 2018
Set type: genes predicted for the term from their co-expression with genes already linked to it

Genes (178):
F13H10.3, ddx-17, cpsf-3, smn-1, sir-2.1, rsa-1, swan-1, pafo-1, hda-1, emb-5, dsh-2, tmed-1, git-1, rpt-3, tlk-1, mboa-6, tsp-12, prps-1, hse-5, gmpr-1, coh-1, cnep-1, tut-2, zen-4, pigb-1,
fzy-1, tlf-1, pam-1, ape-1, tbg-1, xpo-7, capg-2, catp-8, cdl-1, eef-1A.1, C55B6.1, nra-2, csn-3, gfi-3, erd-2.2, lrr-1, pdi-1, wdr-5.1, fbxl-2, C14B9.2, lam-1, spt-16, C56G2.5, cogc-5, pfd-6,
ZK686.3, czw-1, lam-2, row-1, let-721, cdk-1, tceb-3, arf-5, tftc-3, mec-15, sur-2, rpa-1, K11G12.6, ribo-1, T16G12.6, paa-1, imb-2, soap-1, knl-1, npp-11, sec-61.A, rpt-2, ubq-1, flh-1, chd-3,
aph-1, hsr-9, ubc-7, pdi-3, math-33, usp-5, edc-3, spr-4, rnr-1, slc-17.2, myrf-2, cpsf-1, set-2, let-92, csn-2, mans-1, panl-2, npp-10, rde-2, ebp-1, ify-1, rfc-4, cup-5, isw-1, prp-8,
lex-1, F26H9.5, epi-1, adm-4, ctf-8, pink-1, zyg-12, prp-19, F19B6.1, stt-3, tba-2, unc-40, gip-1, cid-1, npp-22, nrde-3, sec-8, prp-6, him-10, imp-1, sel-1, mnat-1, amx-1, lin-53, ari-1.3,
tag-123, nepr-1, ostd-1, srgp-1, lmn-1, crt-1, npp-19, efl-1, pcn-1, prp-39, ire-1, ZK858.6, toe-2, hsp-3, gpaa-1, cec-3, syf-3, mep-1, bli-4, got-2.1, sdc-1, act-2, bath-42, mcm-7, imp-2,
lin-35, ifet-1, rnr-2, mcm-4, ostb-1, srp-7, sel-10, mett-10, zipt-2.4, pdi-2, mig-23, cam-1, C47D12.2, pat-3, aagr-3, eftu-2, hcf-1, tba-1, panl-3, sftb-1, ergo-1, ruvb-2, lag-1, patr-1, plrg-1,
ech-1.2, copd-1, pkc-3
